microRNA: rno-miR-361-3p
Species: Rattus norvegicus
Database: miRDB v6.0
Method: targets predicted by MirTarget, scored from 50 to 100; a score above 80 is most likely real

Predicted targets, score 80 to 90 (54):
Gpr150 Pcdhgb8 Ndufab1 Pcdhgb7 Tmem184b Nup210 Isy1 Kcnk6 Shank3 Rnpepl1 Dpep1 Pcdhga9 Jakmip1 Ctdsp1 Mefv Depp1 Pcdhga8 Sh2b1 Pcdhga1 Dctn5 Rab15 Pcdhga11 Errfi1 Ptpa Pcdhgc3
Fam227a Serinc4 Tspan11 Pcdhga2 Ccdc77 Scarf2 Snn Cyp3a9 Chfr Epc1 Pcdhga12 Dhrs7l1 Tmbim1 Samd4a Zfp322a Pcdhga3 Sorcs2 Pcdhga7 Dmkn Cldn5 Pcdhga5 Dpm2 Wnt1 Rnf225 Slc38a3
Dynll2 Trpv3 Pcdhga10 Foxn4

Predicted targets, score 90 to 100 (21):
Lcn10 St6galnac6 Zc3h7b Stat3 Unc45a Srf Mab21l3 Prkcb Igf2 Rangap1 Aph1a Gcnt1 Btg2 Sirt6 Foxj1 Atp13a2 Hsd17b6 Orai2 Acot3 E2f1 Tmem65

Transcript models since retired from RefSeq, score 80 or more (1):
NM_053484
